Organism: Homo sapiens
Source: Enrichr library PFOCR Pathways 2023
Set type: genes read from a pathway figure of a published paper
Resource: https://pfocr.wikipathways.org/

Genes (10):
BAD, BCL2, GSK3B, IGF1, IGF1R, IRS1, IRS2, MTOR, TGFB3, TGFBR1

Gene list: PMC7277336 F1
Study: PMC7277336
